hindbrain development
Danio rerio, ZFIN single-gene phenotypes, by affected structure or process

The process whose specific outcome is the progression of the hindbrain over time, from its formation to the mature structure. The hindbrain is the posterior of the three primary divisions of the developing chordate brain, or the corresponding part of the adult brain (in vertebrates, includes the cerebellum, pons, and medulla oblongata and controls the autonomic functions and equilibrium).

Identifier: GO:0030902
Synonyms: rhombencephalon development
Parent terms: is a animal gross anatomical part developmental process; part of brain development
Child terms with annotated genes: cell differentiation in hindbrain (8); cell proliferation in hindbrain (17); cell migration in hindbrain (4); rhombomere development (13); medulla oblongata development (4); hindbrain morphogenesis (24); fourth ventricle development (6); metencephalon development (29)
Aspect: biological process

Genes whose perturbation gives this phenotype (19):
- cdh11 (cadherin 11, type 2, OB-cadherin (osteoblast)): (disrupted) WT + MO2-cdh11 ZDB-PUB-090716-3
- cyp26b1 (cytochrome P450 family 26 subfamily B member 1): (disrupted) WT + MO3-cyp26b1 ZDB-PUB-070711-40; (disrupted) rw0Tg + MO3-cyp26b1 ZDB-PUB-070711-40
- gbx2 (gastrulation brain homeobox 2): (disrupted) rw0Tg + MO1-gbx2 ZDB-PUB-110317-13
- hdac1 (histone deacetylase 1): (disrupted) hdac1<hi1618Tg/hi1618Tg> ZDB-PUB-090828-23
- hnf1ba (HNF1 homeobox Ba): (disrupted) hnf1ba<hi2169Tg/hi2169Tg> ZDB-PUB-081029-2; (process quality) hnf1ba<hi2169Tg/hi2169Tg> ZDB-PUB-011214-8; (disrupted) hnf1ba<hi2169Tg/hi2169Tg> + MO2-hnf1ba ZDB-PUB-081029-2; 1 more
- kcnh1a (potassium voltage-gated channel subfamily H member 1a): (delayed) AB/TU + MO1-kcnh1a ZDB-PUB-120830-39
- kcnh1b (potassium voltage-gated channel subfamily H member 1b): (delayed) AB/TU + MO1-kcnh1b ZDB-PUB-120830-39
- loxa (lysyl oxidase a): (disrupted) WT + MO2-loxa ZDB-PUB-080512-9
- mafba (MAF bZIP transcription factor Ba): (disrupted) mafba<b337/b337> ZDB-PUB-081029-2
- mib1 (MIB E3 ubiquitin protein ligase 1): (disrupted) mib1<ta52b/ta52b> ZDB-PUB-090828-23; (disrupted) mib1<tfi91/tfi91> ZDB-PUB-090828-23
- ncor1 (nuclear receptor corepressor 1): (disrupted) WT + MO2-ncor1 ZDB-PUB-090914-38; (disrupted) WT + MO1-ncor1 ZDB-PUB-090914-38
- neflb (neurofilament light chain b): (process quality) AB + MO1-neflb ZDB-PUB-181221-6
- pax6a (paired box 6a): (disrupted) WT + MO1-pax6a ZDB-PUB-061020-4
- pax6b (paired box 6b): (disrupted) WT + MO1-pax6b ZDB-PUB-061020-4
- pknox1.1 (pbx/knotted 1 homeobox 1.1): (disrupted) WT + MO2-pknox1.1 ZDB-PUB-040109-2
- pou5f3 (POU domain, class 5, transcription factor 3): (disrupted) pou5f3<hi349Tg/hi349Tg> ZDB-PUB-040916-2
- slc25a46 (solute carrier family 25 member 46): (disrupted) WT + MO1-slc25a46 ZDB-PUB-160821-1; (disrupted) WT + MO2-slc25a46 ZDB-PUB-160821-1
- spg11 (SPG11 vesicle trafficking associated, spatacsin): (disrupted) WT + MO1-spg11 ZDB-PUB-100420-31
- zfp36l2 (ZFP36 like 2 zinc finger CCCH-type): (delayed) WT + MO1-zfp36l2 ZDB-PUB-240207-1

Further genes annotated to more specific terms (62):
aldh1a2, apc, appb, arl13b, atg4da, atoh1c, atp13a2, atxn7, auts2a, bmp2b, bmp7a, cdh2, cep290, chmp1a, ctnna1, dab1a, disc1, ecrg4a, egr2b, epb41l5, epha4a, exosc3, exosc8, fbxo5, fgf8a,
foxl1, gas2l3, has2, hoxb1a, hoxb1b, kctd13, klf8, lmx1ba, lrp5, mdga2a, med12, met, nrg1, olig2, pals1a, pax2a, phox2a, pnn, prickle1b, prkci, ptpro, rac3b, rbm7, reln, rfng,
roraa, rras, scrt2, slc2a2, smad5, spry4, tcf7l1b, tdgf1, tp53, vldlr, wdr73, wnt1
